Organism: Canis lupus familiaris
Source: Gene Ontology annotations
Aspect: biological process
Evidence codes: IEA electronic annotation

Genes annotated directly: involved in, IEA (7):
- SOD2 (superoxide dismutase 2)
- EFEMP2 (EGF containing fibulin extracellular matrix protein 2)
- PDCD4 (programmed cell death 4)
- MYOCD (myocardin)
- GPER1 (G protein-coupled estrogen receptor 1)
- PTEN (phosphatase and tensin homolog)
- TGFB3 (transforming growth factor beta 3)

GO term: negative regulation of vascular associated smooth muscle cell proliferation
Any process that stops, prevents or reduces the frequency, rate or extent of vascular smooth muscle cell proliferation.
Identifier: GO:1904706
Synonyms: down regulation of vascular smooth muscle cell proliferation; down regulation of VSMC proliferation; down-regulation of vascular smooth muscle cell proliferation; down-regulation of VSMC proliferation; downregulation of vascular smooth muscle cell proliferation; downregulation of VSMC proliferation
Parent terms: is a negative regulation of smooth muscle cell proliferation; is a regulation of vascular associated smooth muscle cell proliferation
Regulates: negatively regulates vascular associated smooth muscle cell proliferation
